Phenotype: increased granulocyte number
Species: Mus musculus
Database: Mouse Genome Informatics, Mammalian Phenotype annotations of single-gene genotypes
Description: greater than expected number of leukocytes that have abundant granules in the cytoplasm, including basophils, neutrophils, and eosinophils
Identifier: MP:0000322
Parent terms: is a increased leukocyte cell number; is a abnormal granulocyte number
Child terms with annotated genes: increased neutrophil cell number (365); increased mast cell number (14); increased basophil cell number (106); increased eosinophil cell number (170)
Further genes annotated only to more specific terms: 503

Genes whose perturbation gives this phenotype (86):
- Sgpl1 (sphingosine phosphate lyase 1): Sgpl1<Gt(OST58278)Lex>/Sgpl1<Gt(OST58278)Lex> PMID:19119317
- Csf1 (colony stimulating factor 1 (macrophage)): Csf1<tm1.2Sabw>/Csf1<tm1.2Sabw> PMID:21958845
- Ctnnb1 (catenin beta 1): Ctnnb1<tm1(Nfkbia)Rsu>/Ctnnb1<+> PMID:11585809
- Dido1 (death inducer-obliterator 1): Dido1<tm1Cmar>/Dido1<tm1Cmar> PMID:16127461; Dido1<tm1Cmar>/Dido1<+> PMID:16127461
- Mxd1 (MAX dimerization protein 1): Mxd1<tm1Rne>/Mxd1<tm1Rne> PMID:9451002
- Sipa1 (signal-induced proliferation associated gene 1): Sipa1<tm1Nm>/Sipa1<tm1Nm> PMID:12892713
- Jam3 (junction adhesion molecule 3): Jam3<tm1Rha>/Jam3<tm1Rha> PMID:17455169; Jam3<tm1Lex>/Jam3<tm1Lex> PMID:19109565
- Runx1 (runt related transcription factor 1): Runx1<tm2.1Gss>/Runx1<tm2.1Gss> PMID:23823022
- Gimap5 (GTPase, IMAP family member 5): Gimap5<tm1Wlr>/Gimap5<tm1Wlr> PMID:18796632; Gimap5<m1Btlr>/Gimap5<m1Btlr> PMID:20190135
- Il2rb (interleukin 2 receptor, beta chain): Il2rb<tm1Mak>/Il2rb<tm1Mak> PMID:7770771
- Itgb2 (integrin beta 2): Itgb2<tm1Bay>/Itgb2<tm1Bay> PMID:8101543
- Psmb10 (proteasome (prosome, macropain) subunit, beta type 10): Psmb10<Tub6>/Psmb10<Tub6> PMID:29654304; Psmb10<tm1Mgro>/Psmb10<Tub6> PMID:29654304
- Tcirg1 (T cell, immune regulator 1, ATPase, H+ transporting, lysosomal V0 protein A3): Tcirg1<tm1Utku>/Tcirg1<tm1Utku> PMID:15294947
- Irf8 (interferon regulatory factor 8): Irf8<tm1Hor>/Irf8<tm1Hor> PMID:8861914
- Rigi (RNA sensor RIG-I): Rigi<tm1Zgwg>/Rigi<tm1Zgwg> PMID:18650396
- Thop1 (thimet oligopeptidase 1): Thop1<Gt(CSG163)Byg>/Thop1<Gt(CSG163)Byg> PMID:31431000
- Fes (Fes proto-oncogene, tyrosine kinase): Fes<tm1Mcs>/Fes<tm1Mcs> PMID:11021537
- Nras (Nras proto-oncogene, GTPase): Nras<tm1.1Emfu>/Nras<tm1.1Emfu> PMID:22876308
- Crebbp (CREB binding protein): Crebbp<tm1Dli>/Crebbp<+> PMID:22198154
- Plcd1 (phospholipase C, delta 1): Plcd1<tm1Tta>/Plcd1<tm1Tta> PMID:22805570
- Mysm1 (myb-like, SWIRM and MPN domains 1): Mysm1<tm1a(KOMP)Wtsi>/Mysm1<tm1a(KOMP)Wtsi>
- Relb (Relb proto-oncogene, NFKB subunit): Relb<Tg(H2-K1/GH1)106Bri>/Relb<Tg(H2-K1/GH1)106Bri> PMID:1443055
- Rag1 (recombination activating 1): Rag1<tm1Mom>/Rag1<tm1Mom> PMID:14557749
- Ptpn6 (protein tyrosine phosphatase, non-receptor type 6): Ptpn6<me>/Ptpn6<me> PMID:1184950
- Cxcl5 (C-X-C motif chemokine ligand 5): Cxcl5<tm1Gscw>/Cxcl5<tm1Gscw> PMID:20643340
- Pdgfc (platelet-derived growth factor, C polypeptide): Pdgfc<tm1b(EUCOMM)Hmgu>/Pdgfc<+>
- Mefv (Mediterranean fever): Mefv<tm5.1(MEFV)Chae>/Mefv<tm5.1(MEFV)Chae> PMID:21600797
- Serpine1 (serine (or cysteine) peptidase inhibitor, clade E, member 1): Serpine1<tm1Mlg>/Serpine1<tm1Mlg> PMID:15869599
- Rasal3 (RAS protein activator like 3): Rasal3<tm1.1Fuj>/Rasal3<tm1.1Fuj> PMID:25652366
- Bach2 (BTB and CNC homology, basic leucine zipper transcription factor 2): Bach2<tm1b(EUCOMM)Wtsi>/Bach2<tm1b(EUCOMM)Wtsi>
- Nfkb2 (nuclear factor of kappa light polypeptide gene enhancer in B cells 2, p49/p100): Nfkb2<tm1Brv>/Nfkb2<tm1Brv> PMID:9314550
- Prkdc (protein kinase, DNA activated, catalytic polypeptide): Prkdc<scid>/Prkdc<scid> PMID:7995938; Prkdc<scid>/Prkdc<scid> PMID:8806787
- Diaph1 (diaphanous related formin 1): Diaph1<tm1Asal>/Diaph1<tm1Asal> PMID:17699759
- Ociad1 (OCIA domain containing 1): Ociad1<tm1.1Msin>/Ociad1<tm1.1Msin> PMID:30952670
- Tent5a (terminal nucleotidyltransferase 5A): Tent5a<em1(IMPC)Ccpcz>/Tent5a<em1(IMPC)Ccpcz>
- Ier3 (immediate early response 3): Ier3<tm1Mxw>/Ier3<tm1Mxw> PMID:19923449
- G6pc3 (glucose 6 phosphatase, catalytic, 3): G6pc3<tm1Jyc>/G6pc3<tm1Jyc> PMID:17318259
- Mrc1 (mannose receptor, C type 1): Mrc1<tm1Mnz>/Mrc1<tm1Mnz> PMID:23319563
- Spi1 (Spi-1 proto-oncogene): Spi1<tm3Dgt>/Spi1<tm3Dgt> PMID:17994017
- Pole4 (polymerase (DNA-directed), epsilon 4 (p12 subunit)): Pole4<tm1(KOMP)Vlcg>/Pole4<tm1(KOMP)Vlcg> PMID:29754823
- Fut4 (fucosyltransferase 4): Fut4<tm1Jbl>/Fut4<tm1Jbl> PMID:11485743
- Asah1 (N-acylsphingosine amidohydrolase 1): Asah1<tm1.2Geno>/Asah1<tm1.2Geno> PMID:29908121
- oed (edematous): oed/oed PMID:173621
- Runx2 (runt related transcription factor 2): Runx2<tm1Kish>/Runx2<tm1Kish> PMID:10049712
- Cog6 (component of oligomeric golgi complex 6): Cog6<tm1a(EUCOMM)Wtsi>/Cog6<tm1a(EUCOMM)Wtsi>
- Wipf1 (WAS/WASL interacting protein family, member 1): Wipf1<tm1Geha>/Wipf1<tm1Geha> PMID:17086554
- Jak2 (Janus kinase 2): Jak2<tm1.1Jlvl>/Jak2<tm1.1Jlvl> PMID:20472827
- Dcc (DCC netrin 1 receptor): Dcc<Tg(H2-Kb-Jak2*V617F)1Shmd>/Dcc<+> PMID:18033315
- Sh2b3 (SH2B adaptor protein 3): Sh2b3<tm1Paw>/Sh2b3<tm1Paw> PMID:20458146
- Sirt7 (sirtuin 7): Sirt7<tm1Evbo>/Sirt7<tm1Evbo> PMID:18239138
- Dh (dominant hemimelia): Dh/Dh<+>
- Esr2 (estrogen receptor 2 (beta)): Esr2<tm1Unc>/Esr2<tm1Unc> PMID:12740446
- Dusp1 (dual specificity phosphatase 1): Dusp1<tm1Brv>/Dusp1<tm1Brv> PMID:20483921
- Zfp36 (zinc finger protein 36): Zfp36<tm1Pjb>/Zfp36<tm1Pjb> PMID:24727475
- Pitx3 (paired-like homeodomain transcription factor 3): Pitx3<eyl>/Pitx3<eyl> PMID:20033184
- Zfpm1 (zinc finger protein, multitype 1): Zfpm1<tm1.1Esv>/Zfpm1<tm1.1Esv> PMID:20010697
- Gmds (GDP-mannose 4, 6-dehydratase): Gmds<tm1a(KOMP)Wtsi>/Gmds<tm1a(KOMP)Wtsi>
- Nlrp3 (NLR family, pyrin domain containing 3): Nlrp3<tm3.1Hhf>/Nlrp3<+> PMID:22558291
- Nqo2 (N-ribosyldihydronicotinamide quinone reductase 2): Nqo2<tm1Akj>/Nqo2<tm1Akj> PMID:12351651
- Traf2 (TNF receptor-associated factor 2): Traf2<tm1Mak>/Traf2<tm1Mak> PMID:9390694
- Dph6 (diphthamine biosynthesis 6): Dph6<tm1a(KOMP)Wtsi>/Dph6<tm1a(KOMP)Wtsi>
- Ifih1 (interferon induced with helicase C domain 1): Ifih1<Rgsc422>/Ifih1<+> PMID:24530055
- Npm1 (nucleophosmin 1): Npm1<tm1Hft>/Npm1<+> PMID:23226219
- Spns2 (SPNS lysolipid transporter 2, sphingosine-1-phosphate): Spns2<tm1a(KOMP)Wtsi>/Spns2<tm1a(KOMP)Wtsi> PMID:24652767
- Gt(ROSA)26Sor (gene trap ROSA 26, Philippe Soriano): Gt(ROSA)26Sor<tm3.1(CAG-Il17a)Awai>/Gt(ROSA)26Sor<+> PMID:19075395
- Nfkbia (nuclear factor of kappa light polypeptide gene enhancer in B cells inhibitor, alpha): Nfkbia<tm1.1Kbp>/Nfkbia<tm1.1Kbp> PMID:15845452
- Pik3c2a (phosphatidylinositol-4-phosphate 3-kinase catalytic subunit type 2 alpha): Pik3c2a<Gt(OST288105)Lex>/Pik3c2a<Gt(OST288105)Lex> PMID:20974805
- Sik3 (SIK family kinase 3): Sik3<tm1a(EUCOMM)Hmgu>/Sik3<tm1a(EUCOMM)Hmgu>
- Zfand2b (zinc finger, AN1 type domain 2B): Zfand2b<tm1Otin>/Zfand2b<tm1Otin> PMID:26692333; Zfand2b<tm1Otin>/Zfand2b<+> PMID:26692333
- Twsg1 (twisted gastrulation BMP signaling modulator 1): Twsg1<tm1Nosa>/Twsg1<tm1Nosa> PMID:12665593
- Bcl2l11 (BCL2 like 11): Bcl2l11<tm1.1Ast>/Bcl2l11<tm1.1Ast> PMID:10576740
- Rag2 (recombination activating gene 2): Rag2<tm1Fwa>/Rag2<tm1Fwa> PMID:1547487
- Tnfaip3 (tumor necrosis factor, alpha-induced protein 3): Tnfaip3<tm1Ama>/Tnfaip3<tm1Ama> PMID:11009421
- Tnfrsf11a (tumor necrosis factor receptor superfamily, member 11a, NFKB activator): Tnfrsf11a<tm1Imx>/Tnfrsf11a<tm1Imx> PMID:10500098
- Cxcr2 (C-X-C motif chemokine receptor 2): Cxcr2<tm1Mwm>/Cxcr2<tm1Mwm> PMID:16094689; Cxcr2<tm1(IL8RB)Dktr>/Cxcr2<tm1(IL8RB)Dktr> PMID:16094689; Cxcr2<tm1a(EUCOMM)Wtsi>/Cxcr2<tm1a(EUCOMM)Wtsi>
- Rbp1 (retinol binding protein 1, cellular): Rbp1<tm1Ipc>/Rbp1<tm1Ipc> PMID:11222375
- Gnai2 (G protein subunit alpha i2): Gnai2<tm1Lbi>/Gnai2<tm1Lbi> PMID:8613481; Gnai2<tm1Lbi>/Gnai2<tm1Lbi> PMID:7663509
- Adgre5 (adhesion G protein-coupled receptor E5): Adgre5<tm1Kake>/Adgre5<tm1Kake> PMID:17158902; Adgre5<tm1.1Joha>/Adgre5<tm1.1Joha> PMID:18941248
- Foxn1 (forkhead box N1): Foxn1<nu-str>/Foxn1<nu-str>
- Csf1r (colony stimulating factor 1 receptor): Csf1r<tm1Ers>/Csf1r<tm1Ers> PMID:11756160
- Ifng (interferon gamma): Ifng<tm1Ts>/Ifng<tm1Ts> PMID:9531602
- Flt3 (FMS-like tyrosine kinase 3): Flt3<tm1Dgg>/Flt3<tm1Dgg> PMID:17936561; Flt3<tm1Dgg>/Flt3<+> PMID:17936561
- Cyp19a1 (cytochrome P450, family 19, subfamily a, polypeptide 1): Cyp19a1<tm1Esi>/Cyp19a1<tm1Esi> PMID:15314222
- Mir223 (microRNA 223): Mir223<tm1Fcam>/Mir223<tm1Fcam> PMID:18278031
- Il10 (interleukin 10): Il10<tm1Cgn>/Il10<tm1Cgn> PMID:8402911
- Tnip1 (TNFAIP3 interacting protein 1): Tnip1<tm1.1Pcoh>/Tnip1<tm1.1Pcoh> PMID:21606507
